Organism: Dictyostelium discoideum
Source: Gene Ontology annotations
Aspect: biological process
Evidence codes: IMP mutant phenotype

Genes annotated directly (1):
- zakA: involved in, IMP PMID:10571182

GO term: positive regulation of kinase activity
Any process that activates or increases the frequency, rate or extent of kinase activity, the catalysis of the transfer of a phosphate group, usually from ATP, to a substrate molecule.
Identifier: GO:0033674
Synonyms: up regulation of kinase activity; up-regulation of kinase activity; upregulation of kinase activity
Parent terms: is a positive regulation of phosphorylation; is a positive regulation of catalytic activity; is a regulation of kinase activity
